Gene list: rpd3s complex
Species: Homo sapiens
Database: Harmonizome dataset COMPARTMENTS Text-mining Protein Localization Evidence Scores
Description: A eukaryotically conserved histone deacetylase complex which deacetylates histones preferentially in promoter regions. Composed of a catalytic histone deacetylase subunit, a chromodomain protein, a SIN3 family co-repressor, and a WD repeat protein (Clr6p, Alp13p, Pst2p, and Prw1p respectively in Schizosaccharomyces; Rpd3p, Sin3p, Ume1p, Rco1p and Eaf3 in Saccharomyces; homologs thereof in other species). (Gene Ontology, GO_0032221)
Set type: cellular component
Association: protein-cellular component associations from automated text-mining of biomedical literature
Measurement: association by text-mining

Genes (18):
- SETD2 (SET domain containing 2, histone lysine methyltransferase)
- H3-7 (H3.7 histone (putative))
- H3-3A (H3.3 histone A)
- H3-3B (H3.3 histone B)
- PHF12 (PHD finger protein 12)
- SETD1A (SET domain containing 1A, histone lysine methyltransferase)
- MXD1 (MAX dimerization protein 1)
- SUDS3 (SIN3A corepressor complex component SDS3)
- EGLN2 (egl-9 family hypoxia inducible factor 2)
- SUPT4H1 (SPT4 homolog, DSIF elongation factor subunit)
- HNRNPL (heterogeneous nuclear ribonucleoprotein L)
- ISYNA1 (inositol-3-phosphate synthase 1)
- HDAC9 (histone deacetylase 9)
- POLR2A (RNA polymerase II subunit A)
- CHD1 (chromodomain helicase DNA binding protein 1)
- SUPT5H (SPT5 homolog, DSIF elongation factor subunit)
- ME3 (malic enzyme 3)
- CDK7 (cyclin dependent kinase 7)
